# transcription factor TFIIH core complex

Organism: Arabidopsis thaliana
Source: Gene Ontology annotations
Aspect: cellular component
Evidence codes: IBA biological aspect of ancestor; IEA electronic annotation

The 7 subunit core of TFIIH that is a part of either the general transcription factor holo-TFIIH or the nucleotide-excision repair factor 3 complex. In S. cerevisiae/humans the complex is composed of: Ssl2/XPB, Tfb1/p62, Tfb2/p52, Ssl1/p44, Tfb4/p34, Tfb5/p8 and Rad3/XPD.

Genes annotated directly (1):
- GTF2H2 (general transcription factor II H2): part of, IEA

Genes annotated directly: part of, IEA; IBA (6):
- AT1G12400 (Nucleotide excision repair, TFIIH, subunit TTDA)
- AT1G18340 (basal transcription factor complex subunit-like protein)
- AT1G55750 (BSD domain (BTF2-like transcription factors, Synapse-associated proteins and DOS2-like proteins))
- AT1G62886 (Nucleotide excision repair, TFIIH, subunit TTDA)
- AT3G61420 (BSD domain (BTF2-like transcription factors, Synapse-associated proteins and DOS2-like proteins))
- AT4G17020 (transcription factor-like protein)

Identifier: GO:0000439
Synonyms: core TFIIH complex; SSL2-core TFIIH complex
Parent terms: is a RNA polymerase II transcription regulator complex
Child terms with annotated genes: core TFIIH complex portion of holo TFIIH complex (1)
